Curated Gene Ontology annotations of one organism
Evidence codes: ISS sequence or structural similarity

cysteine-type deubiquitinase activity (molecular function, GO:0004843)
- 1a (Replicase polyprotein 1a): enables, ISS

methyltransferase cap1 activity (molecular function, GO:0004483)
- rep (Replicase polyprotein 1ab): enables, ISS

host cell cytoplasm (cellular component, GO:0030430)
- rep: located in, ISS

Organism: Bat CoV 279/2005
